# PMC9574418-mmc7.xlsx-day 28 GSEA Gene Sets-day 28 UP GSEA Network

Organism: Homo sapiens
Source: Enrichr library Rummagene signatures
Set type: gene sets mined from supplementary tables of open-access papers
Resource: https://rummagene.com/

Labelled up (204):
ABHD17A, ACHE, ADCY1, ADGRL2, ADORA1, AGFG1, AGRN, AKIP1, ALDOC, AMOTL2, AP3D1, ARHGAP10, ARHGAP23, ARHGAP28, ARHGDIG, ARHGEF10L, ARHGEF12, ARHGEF2, ARHGEF25, ARHGEF28, ARPIN, ASB2, AUTS2, B3GAT1, BCL11A,
BCL11B, BCL6, BHLHE41, BMP8A, BMP8B, CADM2, CASP3, CBLN2, CDC42EP1, CDH11, CDH13, CDH4, CHAT, CHL1, CHRM2, CHRM3, CHRM4, CHRNA4, CKB, CLDN6, CLSTN2, CNTN4, COL2A1, CORO1A, CPEB1,
CPLX1, CYBA, CYGB, DACT1, DAGLB, DICER1, DIXDC1, DOCK4, DRAXIN, DSCAM, DTNA, DTNBP1, DUSP10, EEF1A2, EEF1D, EFNA1, EGR1, EPHA4, EPHA8, EPS8L1, ESRRB, EZR, FAT1, FAT3, FBXO2,
FCHSD1, FEZ1, FGF10, FILIP1, FOXD1, FRY, FSTL3, GABRA5, GLRA3, GLS2, GNG3, GPM6A, GPRIN3, GRIA2, GRIP1, GRM8, HEG1, HES6, HRH3, HTR7, ICA1, ID2, IGSF9B, IL11, IL31RA,
INPP5J, JAM2, JAM3, KCNIP4, KCTD16, KIRREL3, KMO, LGI2, LHX4, LINGO2, LRRC24, LRRTM2, LRRTM3, MAP2K1, MAP4K4, MCAM, MEF2C, MFAP2, MYCBP2, MYO1C, N4BP3, NDRG1, NELL2, NES, NFIB,
NOS1, NOVA1, NPY1R, NREP, NTM, NTNG2, NTRK3, PALM, PALM2AKAP2, PCDH9, PCM1, PDE4A, PDE4C, PIK3R1, PITPNM1, PITPNM3, PLEKHG6, POU4F1, PPFIA3, PPFIBP1, PRKAR1B, PRKG1, PRPH, PRRT2, PRSS12,
PSD3, PTPRT, RAB30, RAB3A, RARB, RASGEF1B, RASGRF1, RASL10A, RBM4, RELN, RGMA, RHOC, RHOF, RIMBP2, RIT1, RXRG, SAMD4A, SDK2, SEMA3A, SEMA6A, SH2D3C, SHC3, SHOX2, SIRT3, SLC18A3,
SLC25A12, SLC5A7, SMN1, SMN2, SNX1, SORBS1, SORL1, SPOCK1, SPOCK2, SPRY4, SREBF1, STAT3, STMN4, SYNGR3, SYT17, SYT2, SYT6, TCF7L2, THOC5, TMEM240, TMOD1, TNNT1, TOR1B, TRIOBP, TRPM2,
UBXN1, UNC5C, VASP, VGF

Study: PMC9574418
